Therapeutic Target Database, clinical trial target

Drugs by highest clinical status
Phase 2: AGS-16C3F (inhibitor)

Function: Limits mast cell and basophil responses during inflammation and during the chronic phases of allergic responses by eliminating the extracellular ATP that functions as signaling molecule and activates basophils and mast cells and induces the release of inflammatory cytokines. Metabolizes extracellular ATP in the lumen of the small intestine, and thereby prevents ATP-induced apoptosis of intestinal plasmacytoid dendritic cells. Has also alkaline phosphodiesterase activity. Hydrolase that metabolizes extracellular nucleotides, including ATP, GTP, UTP and CTP.
Class: Phosphoric diester hydrolase
Synonyms: Phosphodiesterase I/nucleotide pyrophosphatase 3; PDNP3; PD-Ibeta; NPP3; Ectonucleotide pyrophosphatase/phosphodiesterase family member 3; E-NPP 3; CD203c
Gene: ENPP3
Target: Phosphodiesterase I beta (ENPP3)
